# MP_DECREASED_ERYTHROBLAST_NUMBER

Organism: Mus musculus
Source: MSigDB 2026.2.Mm, Mammalian Phenotype Ontology

reduced number of the nucleated precursor of erythrocytes

Members (12):
Fancd2, Brd1, Hemgn, Cbfb, Diaph3, Parp2, Chrnb2, Rps12, Picalm, Fbxo7, Rplp1, Chrna7

Exact source: MP:0011179
